# alpha-mannosidosis

Organism: Drosophila melanogaster
Source: Alliance of Genome Resources disease annotations
Evidence codes: IEA electronic annotation

A lysosomal storage disease that has material basis in deficiency of the alpha-D-manosidase enzyme resulting in the impairment of cell function from a build up of complex sugars derived from glycoproteins in the lysosome.

Associated genes (6):
- LManIII (Lysosomal alpha-mannosidase III): implicated via orthology, IEA based on MAN2B1 (Hsa), Man2b1 (Mmu)
- LManVI (Lysosomal alpha-mannosidase VI): implicated via orthology, IEA based on MAN2B1 (Hsa), Man2b1 (Mmu)
- LManIV (Lysosomal alpha-mannosidase IV): implicated via orthology, IEA based on MAN2B1 (Hsa), Man2b1 (Mmu)
- LManV (Lysosomal alpha-mannosidase V): implicated via orthology, IEA based on MAN2B1 (Hsa), Man2b1 (Mmu)
- LManII (Lysosomal alpha-mannosidase II): implicated via orthology, IEA based on MAN2B1 (Hsa), Man2b1 (Mmu)
- LManI (Lysosomal alpha-mannosidase I): implicated via orthology, IEA based on MAN2B1 (Hsa), Man2b1 (Mmu)

Identifier: DOID:3413
Synonyms: alpha-D-mannosidosis; alpha mannosidase B deficiency; alpha-mannosidase deficiencies; alpha-mannosidase deficiency; alpha-Mannosidoses; alpha-mannosidosis, type I
Parent terms: is a Mannosidase Deficiency Diseases
